Organism: Homo sapiens
Source: Probes & Drugs

Targets (6):
- DUSP3 (dual specificity phosphatase 3): biochemical pActivity 5.38
- FBXO3 (F-box protein 3): biochemical pActivity 4.8
- FFP: biochemical pActivity 4.5
- HTT (huntingtin): biochemical pActivity 5.2
- PTPN11 (protein tyrosine phosphatase non-receptor type 11): biochemical pActivity 5.17
- RORC (RAR related orphan receptor C): biochemical pActivity 4.95

Compound: PD226362
